Disease: Wieacker-Wolff syndrome
Species: Xenopus tropicalis
Database: Alliance of Genome Resources disease annotations
Description: A syndromic X-linked intellectual disability characterized by severe intellectual deficit, microcephaly, exotropia, distal muscle wasting and low digital arches that has material basis in variation in chromosomal region Xq13-q22.
Identifier: DOID:0060815
Synonyms: contractures of feet, muscle atrophy, and oculomotor apraxia; MCS; Miles-Carpenter syndrome; Miles-Carpenter X-linked mental retardation syndrome; MRXS4; oculomotor apraxia, with congenital contractures and muscle atrophy
Parent terms: is a apraxia; is a syndromic X-linked intellectual disability; is a X-linked recessive disease; is a syndrome; is a ophthalmoplegia; is a muscular atrophy; is a Contracture
Evidence codes: IEA electronic annotation

Associated genes (1):
- zc4h2 (zinc finger, C4H2 domain containing): implicated via orthology, IEA based on ZC4H2 (Hsa)
